microRNA set: positive regulation of apoptotic process (GO:0043065) (part 1 of 2)
Species: Homo sapiens
Database: miEAA, GO Annotations indirect mature

microRNAs (1899):
hsa-miR-5588-3p, hsa-miR-6760-3p, hsa-miR-4802-3p, hsa-miR-4675, hsa-miR-93-5p, hsa-miR-1228-5p, hsa-miR-513a-3p, hsa-miR-3120-3p, hsa-miR-4488, hsa-miR-548l, hsa-miR-6509-5p, hsa-miR-891b, hsa-miR-4639-3p, hsa-miR-30b-5p, hsa-miR-4804-5p, hsa-miR-576-5p, hsa-miR-6090, hsa-miR-5695, hsa-miR-4673, hsa-miR-6794-3p, hsa-miR-100-5p, hsa-miR-4753-5p, hsa-miR-518d-5p, hsa-miR-4659a-3p, hsa-miR-548x-3p,
hsa-miR-370-3p, hsa-miR-3167, hsa-miR-6074, hsa-miR-4795-3p, hsa-miR-6764-5p, hsa-miR-5011-3p, hsa-miR-7848-3p, hsa-miR-2277-3p, hsa-miR-6815-3p, hsa-miR-6892-3p, hsa-miR-1294, hsa-miR-10b-3p, hsa-let-7b-3p, hsa-miR-1200, hsa-miR-1237-3p, hsa-miR-6857-5p, hsa-miR-5007-5p, hsa-miR-6728-3p, hsa-miR-1255b-2-3p, hsa-miR-548ap-3p, hsa-miR-4329, hsa-miR-513c-5p, hsa-miR-181d-3p, hsa-miR-302a-3p, hsa-miR-212-5p,
hsa-miR-4716-3p, hsa-miR-105-5p, hsa-miR-559, hsa-miR-6764-3p, hsa-miR-605-3p, hsa-miR-6759-3p, hsa-miR-6893-5p, hsa-miR-5010-5p, hsa-miR-5002-3p, hsa-miR-4720-3p, hsa-miR-1224-5p, hsa-miR-891a-3p, hsa-miR-516b-3p, hsa-miR-3135b, hsa-miR-651-3p, hsa-miR-8079, hsa-miR-2278, hsa-miR-1202, hsa-miR-548am-3p, hsa-miR-518c-5p, hsa-miR-1247-3p, hsa-miR-4476, hsa-miR-4295, hsa-miR-4728-5p, hsa-miR-541-5p,
hsa-miR-6847-5p, hsa-miR-30d-5p, hsa-miR-597-5p, hsa-miR-4469, hsa-miR-323a-3p, hsa-miR-149-5p, hsa-miR-30e-3p, hsa-miR-6746-5p, hsa-miR-23b-5p, hsa-miR-122b-3p, hsa-miR-6805-3p, hsa-miR-3910, hsa-miR-450b-5p, hsa-miR-759, hsa-miR-410-3p, hsa-miR-4502, hsa-miR-448, hsa-miR-514b-5p, hsa-miR-767-5p, hsa-miR-130b-5p, hsa-miR-4297, hsa-miR-6502-3p, hsa-miR-6821-3p, hsa-miR-455-3p, hsa-miR-760,
hsa-miR-504-3p, hsa-miR-664a-5p, hsa-miR-6165, hsa-miR-5586-5p, hsa-miR-4761-3p, hsa-miR-659-3p, hsa-miR-6858-5p, hsa-miR-602, hsa-miR-3689a-3p, hsa-miR-1245b-5p, hsa-miR-5583-3p, hsa-miR-4667-5p, hsa-miR-520b-3p, hsa-miR-202-5p, hsa-miR-7-5p, hsa-miR-125b-1-3p, hsa-miR-451b, hsa-miR-1250-3p, hsa-miR-134-5p, hsa-miR-219a-5p, hsa-miR-6871-3p, hsa-miR-365a-5p, hsa-miR-6832-3p, hsa-miR-449a, hsa-miR-548i,
hsa-miR-6505-5p, hsa-miR-374b-5p, hsa-miR-6872-3p, hsa-miR-4305, hsa-miR-1469, hsa-miR-6867-3p, hsa-miR-4511, hsa-miR-3188, hsa-miR-4481, hsa-miR-574-5p, hsa-miR-4725-3p, hsa-miR-8089, hsa-miR-302c-5p, hsa-miR-3614-5p, hsa-miR-6855-5p, hsa-miR-5692c, hsa-miR-6735-5p, hsa-miR-424-3p, hsa-miR-1278, hsa-miR-4487, hsa-miR-6513-3p, hsa-miR-1273h-5p, hsa-miR-27a-3p, hsa-miR-2110, hsa-miR-4736,
hsa-miR-4480, hsa-miR-512-3p, hsa-miR-7153-5p, hsa-miR-4521, hsa-miR-224-5p, hsa-miR-497-5p, hsa-miR-3620-3p, hsa-miR-5589-5p, hsa-miR-8485, hsa-miR-4646-5p, hsa-miR-5692b, hsa-miR-140-3p, hsa-miR-888-5p, hsa-miR-4496, hsa-miR-6891-3p, hsa-miR-214-3p, hsa-miR-511-3p, hsa-miR-361-5p, hsa-miR-4293, hsa-miR-1537-3p, hsa-miR-4758-5p, hsa-miR-4429, hsa-miR-548aj-3p, hsa-miR-548t-5p, hsa-miR-6886-3p,
hsa-miR-143-3p, hsa-let-7f-1-3p, hsa-miR-100-3p, hsa-miR-6861-5p, hsa-miR-6735-3p, hsa-miR-342-5p, hsa-miR-6716-5p, hsa-miR-621, hsa-miR-4720-5p, hsa-miR-548bb-3p, hsa-miR-6079, hsa-miR-628-3p, hsa-miR-595, hsa-miR-4749-5p, hsa-miR-145-5p, hsa-miR-640, hsa-miR-4447, hsa-miR-4740-3p, hsa-miR-5006-5p, hsa-miR-330-3p, hsa-miR-122-3p, hsa-miR-6834-5p, hsa-miR-548n, hsa-miR-6758-3p, hsa-miR-4308,
hsa-miR-4482-3p, hsa-miR-4446-3p, hsa-miR-632, hsa-miR-4424, hsa-miR-4660, hsa-miR-8062, hsa-miR-206, hsa-miR-548bb-5p, hsa-miR-580-5p, hsa-miR-523-5p, hsa-miR-195-5p, hsa-miR-1910-3p, hsa-miR-6819-5p, hsa-miR-6864-3p, hsa-miR-4436a, hsa-miR-4474-5p, hsa-miR-199a-3p, hsa-miR-1185-2-3p, hsa-miR-3177-5p, hsa-miR-6086, hsa-miR-126-5p, hsa-miR-513b-3p, hsa-miR-6884-3p, hsa-miR-6807-3p, hsa-miR-4999-5p,
hsa-miR-515-3p, hsa-miR-4731-5p, hsa-miR-3672, hsa-miR-6502-5p, hsa-miR-4430, hsa-miR-548d-3p, hsa-miR-552-5p, hsa-miR-3668, hsa-miR-591, hsa-miR-4276, hsa-miR-1178-3p, hsa-miR-548k, hsa-miR-3663-5p, hsa-miR-548ac, hsa-miR-589-3p, hsa-miR-518a-3p, hsa-miR-10a-5p, hsa-miR-3169, hsa-miR-4694-3p, hsa-miR-5196-3p, hsa-miR-6791-3p, hsa-miR-380-3p, hsa-miR-1272, hsa-miR-637, hsa-miR-4651,
hsa-miR-625-5p, hsa-miR-3192-3p, hsa-miR-4292, hsa-miR-4781-5p, hsa-miR-4777-5p, hsa-miR-5696, hsa-miR-3121-3p, hsa-miR-5584-3p, hsa-miR-635, hsa-miR-3157-5p, hsa-miR-6742-5p, hsa-miR-1297, hsa-miR-4735-5p, hsa-miR-548au-5p, hsa-miR-1238-3p, hsa-miR-5197-3p, hsa-miR-5580-3p, hsa-miR-4539, hsa-miR-301b-5p, hsa-miR-4676-3p, hsa-miR-577, hsa-miR-6504-3p, hsa-miR-4472, hsa-miR-1244, hsa-miR-1284,
hsa-miR-1302, hsa-miR-3611, hsa-miR-6831-5p, hsa-miR-4642, hsa-miR-5571-3p, hsa-miR-138-5p, hsa-miR-4756-5p, hsa-miR-890, hsa-miR-543, hsa-miR-3194-5p, hsa-miR-423-5p, hsa-miR-26a-2-3p, hsa-miR-6718-5p, hsa-miR-4640-5p, hsa-miR-938, hsa-miR-6734-5p, hsa-miR-6884-5p, hsa-miR-6511a-5p, hsa-miR-196b-5p, hsa-miR-6858-3p, hsa-miR-30c-2-3p, hsa-miR-20a-5p, hsa-miR-4513, hsa-miR-3924, hsa-miR-4778-3p,
hsa-miR-4782-3p, hsa-miR-383-3p, hsa-miR-192-5p, hsa-miR-5683, hsa-miR-510-3p, hsa-miR-6868-3p, hsa-miR-20b-3p, hsa-miR-4747-5p, hsa-miR-6888-5p, hsa-miR-499a-5p, hsa-miR-20a-3p, hsa-miR-489-5p, hsa-miR-4418, hsa-miR-6715b-3p, hsa-miR-518f-5p, hsa-miR-153-5p, hsa-miR-500b-5p, hsa-miR-6751-5p, hsa-miR-1276, hsa-miR-548ar-5p, hsa-miR-4646-3p, hsa-miR-6751-3p, hsa-miR-4286, hsa-miR-4717-3p, hsa-miR-3156-3p,
hsa-miR-6787-5p, hsa-miR-6515-3p, hsa-miR-499b-3p, hsa-miR-4263, hsa-miR-495-5p, hsa-miR-5191, hsa-miR-646, hsa-miR-4530, hsa-miR-4654, hsa-miR-29a-5p, hsa-miR-548aw, hsa-miR-124-5p, hsa-miR-6848-3p, hsa-miR-3127-5p, hsa-miR-6794-5p, hsa-miR-3927-3p, hsa-miR-599, hsa-miR-526a-5p, hsa-miR-4753-3p, hsa-miR-541-3p, hsa-miR-504-5p, hsa-miR-6768-3p, hsa-miR-3120-5p, hsa-miR-4271, hsa-miR-548ah-3p,
hsa-miR-4722-5p, hsa-miR-181a-5p, hsa-miR-4254, hsa-miR-4701-3p, hsa-miR-4270, hsa-miR-3680-3p, hsa-miR-129-5p, hsa-miR-6501-5p, hsa-miR-6813-5p, hsa-miR-140-5p, hsa-miR-3618, hsa-miR-3692-3p, hsa-miR-5100, hsa-miR-374a-3p, hsa-miR-4463, hsa-miR-376a-5p, hsa-miR-1305, hsa-miR-6134, hsa-miR-3116, hsa-miR-3184-3p, hsa-miR-4498, hsa-miR-676-5p, hsa-miR-3201, hsa-miR-4455, hsa-miR-571,
hsa-miR-5698, hsa-miR-1245b-3p, hsa-miR-3665, hsa-let-7i-5p, hsa-miR-513c-3p, hsa-miR-670-5p, hsa-miR-517-5p, hsa-miR-367-3p, hsa-miR-23a-3p, hsa-miR-6835-3p, hsa-miR-4512, hsa-miR-3142, hsa-miR-519d-3p, hsa-miR-5583-5p, hsa-miR-944, hsa-miR-6810-3p, hsa-miR-5692a, hsa-miR-324-3p, hsa-miR-6508-5p, hsa-miR-4682, hsa-miR-200c-3p, hsa-miR-208a-5p, hsa-miR-17-3p, hsa-miR-3691-3p, hsa-miR-3174,
hsa-miR-300, hsa-miR-4714-5p, hsa-miR-19b-3p, hsa-miR-6073, hsa-miR-6852-3p, hsa-miR-455-5p, hsa-miR-4284, hsa-miR-8073, hsa-miR-2115-5p, hsa-miR-548f-5p, hsa-miR-146a-5p, hsa-miR-3605-3p, hsa-miR-2467-3p, hsa-miR-4690-3p, hsa-miR-1251-3p, hsa-miR-6857-3p, hsa-miR-8084, hsa-miR-5684, hsa-miR-486-5p, hsa-miR-511-5p, hsa-miR-3662, hsa-miR-181d-5p, hsa-miR-3173-5p, hsa-miR-764, hsa-miR-622,
hsa-miR-4729, hsa-miR-3916, hsa-miR-4427, hsa-miR-4752, hsa-miR-526b-3p, hsa-miR-6878-5p, hsa-miR-943, hsa-miR-3163, hsa-miR-2116-5p, hsa-miR-3908, hsa-miR-516b-5p, hsa-miR-6514-3p, hsa-miR-3124-3p, hsa-miR-2114-5p, hsa-miR-182-3p, hsa-miR-4691-3p, hsa-miR-135b-3p, hsa-miR-610, hsa-miR-642a-5p, hsa-miR-8067, hsa-miR-7156-3p, hsa-miR-4524a-3p, hsa-miR-6512-3p, hsa-miR-7157-5p, hsa-miR-30b-3p,
hsa-miR-607, hsa-miR-6088, hsa-miR-564, hsa-miR-141-3p, hsa-miR-675-3p, hsa-miR-6788-5p, hsa-miR-548y, hsa-miR-6776-5p, hsa-miR-548t-3p, hsa-miR-548aq-3p, hsa-miR-296-5p, hsa-miR-129-1-3p, hsa-miR-520d-3p, hsa-miR-6730-3p, hsa-miR-548h-5p, hsa-miR-3149, hsa-miR-518b, hsa-miR-1286, hsa-miR-194-3p, hsa-miR-4695-3p, hsa-miR-6069, hsa-miR-548av-3p, hsa-miR-6768-5p, hsa-miR-618, hsa-miR-3679-5p,
hsa-miR-129-2-3p, hsa-miR-331-3p, hsa-miR-4443, hsa-miR-609, hsa-miR-4668-3p, hsa-miR-561-3p, hsa-miR-593-5p, hsa-miR-4666b, hsa-miR-937-5p, hsa-miR-4638-3p, hsa-miR-26b-5p, hsa-miR-485-3p, hsa-miR-6845-5p, hsa-miR-5187-3p, hsa-miR-125a-5p, hsa-miR-4793-3p, hsa-miR-302b-5p, hsa-miR-532-3p, hsa-miR-5187-5p, hsa-miR-3942-5p, hsa-miR-611, hsa-miR-429, hsa-miR-34c-3p, hsa-miR-6720-5p, hsa-miR-552-3p,
hsa-miR-3136-3p, hsa-miR-3681-3p, hsa-miR-31-5p, hsa-miR-5047, hsa-miR-8065, hsa-miR-4638-5p, hsa-miR-600, hsa-miR-3148, hsa-miR-190a-3p, hsa-miR-6778-3p, hsa-miR-3162-3p, hsa-miR-4665-5p, hsa-miR-3679-3p, hsa-miR-6731-5p, hsa-miR-425-5p, hsa-miR-548m, hsa-miR-3606-3p, hsa-miR-520g-5p, hsa-miR-526b-5p, hsa-miR-4303, hsa-miR-590-3p, hsa-miR-548ad-5p, hsa-miR-6777-5p, hsa-miR-208a-3p, hsa-miR-6877-3p,
hsa-miR-887-5p, hsa-miR-4704-5p, hsa-miR-5008-3p, hsa-miR-4436b-5p, hsa-miR-4652-5p, hsa-miR-4659b-5p, hsa-miR-6089, hsa-miR-3667-5p, hsa-miR-7976, hsa-miR-146b-3p, hsa-miR-6739-5p, hsa-miR-19a-3p, hsa-miR-603, hsa-miR-4649-3p, hsa-miR-570-3p, hsa-miR-378a-5p, hsa-miR-3132, hsa-miR-1179, hsa-miR-520a-5p, hsa-miR-3915, hsa-miR-380-5p, hsa-miR-6083, hsa-miR-4766-5p, hsa-miR-548ah-5p, hsa-miR-376c-3p,
hsa-miR-3179, hsa-miR-2861, hsa-miR-4746-3p, hsa-miR-3134, hsa-miR-513b-5p, hsa-miR-6790-5p, hsa-miR-6891-5p, hsa-miR-5195-5p, hsa-miR-548x-5p, hsa-miR-500a-3p, hsa-miR-6744-5p, hsa-miR-4518, hsa-miR-6778-5p, hsa-miR-7853-5p, hsa-miR-7150, hsa-miR-29a-3p, hsa-miR-1266-5p, hsa-miR-3074-3p, hsa-miR-1260b, hsa-miR-626, hsa-miR-6869-5p, hsa-miR-6076, hsa-miR-5688, hsa-miR-6774-5p, hsa-miR-138-1-3p,
hsa-miR-4723-5p, hsa-miR-3152-5p, hsa-miR-216a-5p, hsa-miR-4267, hsa-miR-548o-3p, hsa-miR-3616-5p, hsa-miR-4460, hsa-miR-148b-5p, hsa-miR-493-3p, hsa-miR-548ab, hsa-miR-369-3p, hsa-miR-3152-3p, hsa-miR-4719, hsa-miR-6787-3p, hsa-miR-203b-5p, hsa-miR-3689a-5p, hsa-miR-449b-5p, hsa-miR-1-3p, hsa-miR-22-3p, hsa-miR-200a-5p, hsa-miR-3689c, hsa-miR-3920, hsa-miR-4689, hsa-miR-8052, hsa-miR-411-3p,
hsa-miR-6779-5p, hsa-miR-196a-5p, hsa-miR-424-5p, hsa-miR-3650, hsa-miR-4687-5p, hsa-miR-3646, hsa-miR-4489, hsa-miR-4761-5p, hsa-miR-7111-5p, hsa-miR-6772-5p, hsa-miR-25-3p, hsa-miR-7113-3p, hsa-miR-802, hsa-miR-518f-3p, hsa-miR-6727-3p, hsa-miR-4733-5p, hsa-miR-423-3p, hsa-miR-6761-5p, hsa-miR-583, hsa-miR-4275, hsa-miR-4330, hsa-miR-3123, hsa-miR-363-5p, hsa-miR-4423-3p, hsa-miR-629-3p,
hsa-miR-624-3p, hsa-miR-548az-5p, hsa-miR-676-3p, hsa-miR-6795-5p, hsa-miR-339-5p, hsa-miR-6881-5p, hsa-miR-4441, hsa-miR-142-3p, hsa-let-7c-3p, hsa-miR-4495, hsa-miR-3115, hsa-miR-1238-5p, hsa-miR-4314, hsa-miR-483-5p, hsa-miR-1199-5p, hsa-miR-4683, hsa-miR-6799-3p, hsa-miR-5006-3p, hsa-miR-106b-3p, hsa-miR-4770, hsa-miR-6895-3p, hsa-miR-4693-3p, hsa-miR-6744-3p, hsa-miR-520a-3p, hsa-miR-516a-3p,
hsa-miR-544a, hsa-miR-3934-3p, hsa-miR-876-3p, hsa-miR-3973, hsa-miR-3652, hsa-miR-150-5p, hsa-miR-509-5p, hsa-miR-1908-5p, hsa-miR-619-5p, hsa-miR-4517, hsa-miR-6799-5p, hsa-miR-3681-5p, hsa-miR-1178-5p, hsa-miR-8060, hsa-miR-4772-3p, hsa-miR-660-3p, hsa-miR-374c-5p, hsa-miR-4439, hsa-miR-4734, hsa-miR-382-3p, hsa-miR-2113, hsa-miR-5681a, hsa-miR-1283, hsa-miR-4700-5p, hsa-miR-6828-5p,
hsa-miR-885-3p, hsa-miR-6765-5p, hsa-miR-1227-3p, hsa-miR-5582-3p, hsa-miR-4804-3p, hsa-miR-133b, hsa-miR-3912-5p, hsa-miR-587, hsa-miR-16-1-3p, hsa-miR-548aa, hsa-miR-6752-5p, hsa-miR-374b-3p, hsa-miR-4537, hsa-miR-190b-5p, hsa-miR-7155-3p, hsa-miR-6747-3p, hsa-miR-4494, hsa-miR-708-5p, hsa-miR-421, hsa-miR-197-5p, hsa-miR-5591-5p, hsa-miR-4698, hsa-miR-3191-5p, hsa-miR-522-5p, hsa-miR-106b-5p,
hsa-miR-6895-5p, hsa-miR-6826-5p, hsa-miR-769-3p, hsa-miR-1236-5p, hsa-miR-200a-3p, hsa-miR-4324, hsa-miR-376b-3p, hsa-miR-3622a-5p, hsa-let-7d-5p, hsa-miR-6890-5p, hsa-miR-96-5p, hsa-miR-627-3p, hsa-miR-19b-1-5p, hsa-miR-371a-5p, hsa-miR-422a, hsa-miR-185-3p, hsa-miR-4732-3p, hsa-miR-1252-3p, hsa-miR-9-3p, hsa-miR-4659a-5p, hsa-miR-525-5p, hsa-miR-452-3p, hsa-miR-215-5p, hsa-miR-7851-3p, hsa-miR-6737-3p,
hsa-miR-4434, hsa-miR-4768-3p, hsa-miR-4714-3p, hsa-miR-6738-5p, hsa-miR-1226-5p, hsa-miR-3675-3p, hsa-miR-329-3p, hsa-miR-6085, hsa-miR-4278, hsa-miR-6878-3p, hsa-miR-135a-5p, hsa-miR-3064-5p, hsa-miR-616-5p, hsa-miR-877-5p, hsa-miR-8064, hsa-miR-6883-5p, hsa-miR-221-3p, hsa-miR-31-3p, hsa-miR-6077, hsa-miR-5590-5p, hsa-miR-6802-3p, hsa-miR-4641, hsa-miR-6729-3p, hsa-miR-2053, hsa-miR-30a-5p,
hsa-miR-654-5p, hsa-miR-4262, hsa-miR-4796-3p, hsa-miR-4707-3p, hsa-miR-3937, hsa-miR-210-3p, hsa-miR-5589-3p, hsa-miR-3909, hsa-miR-202-3p, hsa-miR-24-2-5p, hsa-miR-4704-3p, hsa-miR-6741-3p, hsa-miR-889-3p, hsa-miR-6882-5p, hsa-miR-128-3p, hsa-miR-148a-5p, hsa-miR-219a-1-3p, hsa-miR-656-3p, hsa-miR-519b-5p, hsa-miR-892c-3p, hsa-miR-3191-3p, hsa-miR-6507-5p, hsa-miR-1229-5p, hsa-miR-367-5p, hsa-miR-6127,
hsa-miR-302e, hsa-miR-204-3p, hsa-miR-4279, hsa-miR-5694, hsa-miR-6771-5p, hsa-miR-6885-3p, hsa-miR-1911-3p, hsa-miR-548as-3p, hsa-miR-605-5p, hsa-miR-548at-5p, hsa-miR-5703, hsa-miR-142-5p, hsa-miR-378e, hsa-miR-4645-5p, hsa-miR-548f-3p, hsa-miR-212-3p, hsa-miR-3928-3p, hsa-miR-6124, hsa-miR-4762-5p, hsa-miR-580-3p, hsa-miR-7852-3p, hsa-miR-5186, hsa-miR-181b-5p, hsa-miR-939-5p, hsa-miR-6838-5p,
hsa-miR-218-1-3p, hsa-miR-150-3p, hsa-miR-181c-5p, hsa-miR-7159-5p, hsa-miR-194-5p, hsa-miR-3678-3p, hsa-miR-3129-3p, hsa-miR-492, hsa-miR-4257, hsa-miR-365a-3p, hsa-miR-4693-5p, hsa-miR-3622a-3p, hsa-miR-3180-5p, hsa-miR-6855-3p, hsa-miR-6812-5p, hsa-miR-4508, hsa-miR-222-3p, hsa-miR-6859-3p, hsa-miR-4524b-3p, hsa-miR-136-5p, hsa-miR-4700-3p, hsa-miR-5585-5p, hsa-miR-6846-5p, hsa-miR-7154-3p, hsa-miR-4794,
hsa-miR-6763-5p, hsa-miR-615-3p, hsa-miR-2116-3p, hsa-miR-663a, hsa-miR-376a-3p, hsa-miR-4726-3p, hsa-miR-4798-5p, hsa-miR-4644, hsa-miR-7854-3p, hsa-miR-548g-5p, hsa-let-7g-5p, hsa-miR-548v, hsa-miR-6849-3p, hsa-miR-4484, hsa-miR-340-5p, hsa-miR-4315, hsa-miR-4260, hsa-miR-4701-5p, hsa-miR-6727-5p, hsa-miR-7845-5p, hsa-miR-2681-5p, hsa-miR-3178, hsa-miR-6748-3p, hsa-miR-5000-5p, hsa-miR-6757-5p,
hsa-miR-4252, hsa-miR-7162-5p, hsa-miR-4301, hsa-miR-5581-5p, hsa-miR-4492, hsa-miR-645, hsa-miR-372-5p, hsa-miR-3160-3p, hsa-miR-934, hsa-miR-576-3p, hsa-miR-638, hsa-miR-449b-3p, hsa-miR-5693, hsa-miR-22-5p, hsa-miR-7159-3p, hsa-miR-149-3p, hsa-miR-6803-5p, hsa-miR-320a-3p, hsa-miR-4741, hsa-miR-7162-3p, hsa-miR-941, hsa-miR-101-5p, hsa-miR-3175, hsa-miR-4739, hsa-miR-34b-5p,
hsa-miR-200c-5p, hsa-miR-7847-3p, hsa-miR-4685-3p, hsa-miR-4763-3p, hsa-miR-4658, hsa-miR-4718, hsa-miR-7110-3p, hsa-miR-297, hsa-miR-382-5p, hsa-miR-4259, hsa-miR-4465, hsa-miR-122-5p, hsa-miR-4755-5p, hsa-miR-6780b-5p, hsa-miR-3941, hsa-miR-3622b-5p, hsa-miR-520f-3p, hsa-miR-1281, hsa-miR-8066, hsa-miR-1915-5p, hsa-miR-6797-5p, hsa-miR-5704, hsa-miR-301a-5p, hsa-miR-548g-3p, hsa-miR-641,
hsa-miR-6874-3p, hsa-miR-4795-5p, hsa-miR-1257, hsa-miR-1233-3p, hsa-miR-1304-3p, hsa-miR-548av-5p, hsa-miR-744-5p, hsa-miR-4697-3p, hsa-miR-548ai, hsa-miR-6506-5p, hsa-miR-503-5p, hsa-miR-302d-5p, hsa-miR-4712-3p, hsa-miR-34c-5p, hsa-miR-7109-5p, hsa-miR-608, hsa-miR-6828-3p, hsa-miR-6788-3p, hsa-miR-6783-5p, hsa-miR-4509, hsa-miR-6501-3p, hsa-miR-432-5p, hsa-miR-6852-5p, hsa-miR-3925-5p, hsa-miR-6131,
hsa-miR-4709-3p, hsa-miR-874-3p, hsa-miR-362-5p, hsa-miR-18b-3p, hsa-miR-124-3p, hsa-miR-365b-5p, hsa-miR-4668-5p, hsa-miR-7844-5p, hsa-miR-18a-5p, hsa-miR-6729-5p, hsa-miR-877-3p, hsa-miR-4789-3p, hsa-miR-5588-5p, hsa-miR-450a-2-3p, hsa-miR-30d-3p, hsa-miR-498-5p, hsa-miR-151b, hsa-miR-4775, hsa-miR-588, hsa-miR-320b, hsa-miR-6840-3p, hsa-miR-193b-3p, hsa-miR-6071, hsa-let-7b-5p, hsa-miR-126-3p
